GO term: purine ribonucleoside salvage
Species: Dictyostelium discoideum
Database: Gene Ontology annotations
Description: Any process which produces a purine nucleoside from derivatives of it, without de novo synthesis.
Identifier: GO:0006166
Parent terms: is a purine-containing compound salvage; is a nucleoside salvage; is a purine ribonucleoside biosynthetic process
Aspect: biological process
Evidence codes: IBA biological aspect of ancestor; IEA electronic annotation; ISS sequence or structural similarity

Genes annotated directly (4):
- hprT (hypoxanthine phosphoribosyltransferase): involved in, IEA
- adk (ATP:adenosine 5'-phosphotransferase): involved in, IEA
- adkA (adenylate kinase): acts upstream of or within, ISS
- pgmB (hypothetical protein): involved in, IBA
